GO term: ubiquitin-protein transferase inhibitor activity
Species: Sus scrofa
Database: Gene Ontology annotations
Description: Binds to and stops, prevents or reduces the activity of a ubiquitin-protein transferase.
Identifier: GO:0055105
Parent terms: is a enzyme inhibitor activity; is a ubiquitin-protein transferase regulator activity
Child terms with annotated genes: ubiquitin ligase inhibitor activity (8)
Aspect: molecular function
Evidence codes: IBA biological aspect of ancestor; IEA electronic annotation

Genes annotated directly (1):
- GLMN (glomulin, FKBP associated protein): enables, IBA; IEA

Further genes annotated to more specific terms (8):
- CD83 (CD83 molecule)
- FBXO5 (F-box protein 5)
- HTRA2 (HtrA serine peptidase 2)
- LIMK1 (LIM domain kinase 1)
- RGS22 (regulator of G protein signaling 22)
- RPL23 (ribosomal protein L23)
- RPL37 (ribosomal protein L37)
- RPS20 (ribosomal protein S20)
